generation of catalytic spliceosome for second transesterification step
Arabidopsis thaliana, Gene Ontology annotations

Conformational rearrangement of the spliceosomal complex containing the RNA products from the 1st step of splicing to form the catalytic site for the second step of splicing.

Identifier: GO:0000350
Synonyms: formation of catalytic spliceosome for second transesterification step
Parent terms: is a protein-RNA complex assembly; part of spliceosomal conformational changes to generate catalytic conformation
Aspect: biological process
Evidence codes: IBA biological aspect of ancestor; IEA electronic annotation

Genes annotated directly (3):
- AT1G03140 (splicing factor Prp18 family protein): involved in, IBA
- AT1G54590 (pre-mRNA-splicing factor-like protein): involved in, IBA
- AT3G18790 (pre-mRNA-splicing factor ISY1-like protein): involved in, IEA; IBA
